# neurotrophin TRKA receptor binding

Organism: Bos taurus
Source: Gene Ontology annotations
Aspect: molecular function
Evidence codes: IEA electronic annotation

Binding to a neurotrophin TRKA receptor.

Genes annotated directly (3):
- GRB2 (growth factor receptor bound protein 2): enables, IEA
- PLCG1 (phospholipase C gamma 1): enables, IEA
- FRS2 (fibroblast growth factor receptor substrate 2): enables, IEA

Identifier: GO:0005168
Parent terms: is a neurotrophin TRK receptor binding
